GOBP_HAIR_FOLLICLE_MATURATION
Mus musculus, MSigDB 2026.2.Mm, GO biological process

hair follicle maturation

Exact source: GO:0048820

Members (16):
- Myo5a (myosin VA)
- Tgfb2 (transforming growth factor, beta 2)
- Msx2 (msh homeobox 2)
- Nsun2 (NOL1/NOP2/Sun domain family member 2)
- Trpc4ap (transient receptor potential cation channel, subfamily C, member 4 associated protein)
- Gal (galanin and GMAP prepropeptide)
- Cdh3 (cadherin 3)
- Ctnnb1 (catenin beta 1)
- Wnt10b (WNT family member 10B)
- Ercc2 (excision repair cross-complementing rodent repair deficiency, complementation group 2)
- Nf1 (neurofibromin 1)
- Nom1 (nucleolar protein with MIF4G domain 1)
- Fermt1 (fermitin family member 1)
- Rbpj (recombination signal binding protein for immunoglobulin kappa J region)
- Wnt5a (WNT family member 5A)
- Gsdma3 (gasdermin A3)
